Human immunodeficiency virus type 1 (isolate 12)
Homo sapiens, Enrichr library VirusMINT

Set type: human proteins that interact, or are predicted to interact, with a virus or viral protein
Resource: http://mint.bio.uniroma2.it/download.html

Genes (22):
E2F4, SMARCC2, EGR2, KAT2A, VDAC1, SMARCC1, CCNT1, EP300, UBA52, EGR1, SMARCB1, RPS27A, UBC, MAP3K5, SMARCA2, HCK, KAT5, EGR3, CDK9, SUB1, AP1B1, UBB
